Organism: Homo sapiens
Source: ChEA3 tissue library, lung
Content: genes co-expressed with the factor in samples of this tissue

Co-expressed genes (300):
WDR31, OSBPL10, HLCS, ZNF638, S1PR3, PTCH2, ZNF781, ARGFXP1, YEATS2, DACT3, TTI2, H4C1, TSPAN10, GTF2IRD2, MARCKSL1P2, FKRP, H4C11, H2BC3, SIAE, SHF, ST8SIA1, C5orf63, ZFR2, ANKRD30B, ARGFX,
GPR137C, H3P4, H2AC12, ZNF3, AC098614.2, DDX25, H4C2, MAPK12, PLCD4, OR51E2, DDX19A, TMEM120B, RTCA, MAPK9, GNPTAB, CTC1, H3C12, DBP, ZNF500, VPS50, SLC1A6, ATP5PD, BLTP3A, H4C13, E2F3P2,
CDC5L, ZNF277, PGPEP1, LASP1NB, NPHP1, H4C9, CHAF1B, CCL16, H3C13, MIGA1, H2AC7, RPL7L1, XYLT2, H3C15, H3C14, PCDHGB8P, EFCAB12, LGR6, MICA, KIAA0586, EHMT1, IREB2, KCNMB4, SEC22A, KY,
NUGGC, TUBD1, SATB2, AZU1, ICA1L, AMT, SLC28A2, CTD-2369P2.10, ZNF90P3, H2AC4, EPHA3, ADGRD2, ZSCAN5A, ARIH1, NOX5, DAGLB, DNAL1, AC002314.4, BRIX1, NGRN, U91328.2, ZNF835, SACK1A, ZNF556, HES7,
SERAC1, HEMK1, TMEM107, OAZ3, H3C3, UAP1L1, SLC24A4, PLEKHJ1, PEX26, TAF1D, MRPS17P1, VENTX, H4C6, SPIB, RIMBP3, VTI1A, HINT3, YIPF4, ZSWIM1, ZNF587, GREB1, ISCA1, OR7D2, DPP9, CPT2,
H2BC10, AC111200.2, NPAP1P3, C3orf70, H4C14, ZNF624, ACSF2, TCF7L1, NEK4, POMZP3, OPRK1, PRMT7, KIN, ZNF8, PSPN, TMEM130, SKP2, DAND5, ANKRD62, TCEANC2, ZNF284, GSTO2, ICE2, H2BC11, CPEB1,
ZNF382, H4C4, SCLY, H2AC15, BRF1, PCDHGB6, H2BC17, RP11-570L14.1, ADPRHL1, PGBD4, DDB1, DEF8, TRPM7, RP11-566K19.12, POLR3A, CCDC24, H2AC16, NDUFB1, VEZT, CELF4, CAND1, KIF3B, TEDDM1, SULT1C2, ZNF66,
ANKS4B, BAG4, RPS3AP46, AKIP1, ODAPH, INTS10, MMS22L, NDRG3, RP11-497H16.5, MATCAP2, SUZ12P1, PPIAL4G, ZNF772, SGO1, FBXO48, GPATCH2, SPAG7, GCM1, TLCD2, GTF3C5, NOVA1, EXOSC6, AQR, TAF8, BOLA2P2,
ZNF383, SUMO2P17, TCF23, H2AC21, ALG14, AP000721.4, CELF5, BPNT1, C5AR2, H2AC8, ZNF774, PLA2G4D, FMR1, RREB1, SLC15A1, RP11-354K4.1, MYH7B, NDUFS7, ZNF891, TOR3A, KLHL2, AP3B2, ZNF674, C20orf144, SAMD12,
CRELD2, ZBTB37, SLC16A10, SCAND3, STXBP4, RP13-198D9.4, NKAP, ELOA3BP, RP11-229P13.2, AP1M1, GPATCH2L, ATP7A, H2BC5, CDK19, RP11-767L7.2, H3C7, SYAP1, H3C11, FAM149B1, XPNPEP3, CACNG8, RP11-358N4.3, AC004386.4, NHLRC2, MEIOC,
MTHFD2P1, ZNF354B, RPLP0P2, TMEM266, ZNF286B, BMPR1A, H2BC2P, ACVR2B, ZNF667, RND2, OR2T2, MAPKBP1, PHF6, ANKRD13D, NT5DC3, CNR2, OTUD7B, MSX1, RP11-473P24.2, ZNF578, GRAMD4P5, PKD1L2, CNGB1, MIR9-1HG, FANCD2,
ZNF268, TRUB2, MON1B, SLC29A4, FEM1A, GPR4, NKAPD1, PTCH1, XIAP, WNK4, TMEM65, GPLD1, MGA, SGSM2, FGF18, PRKACG, SLC25A48, ADAMTS18, SFI1, RP11-451F14.1, FUT2, GPR35, GOLGA2P9, FAM76A, SCAND2P

Transcription factor: ZNF623 (zinc finger protein 623)
